Relations of Homo sapiens SPC25 in curated interaction databases, through Pathway Commons

SPC25 interacts with AAMDC (BioGRID) [PMID 24981860]; AP2A1 (BioGRID) [PMID 26186194]; ATG16L1 (IntAct/BioGRID) [PMID 26186194, 28514442]; BOLA2 (BioGRID) [PMID 24981860]; BOLA2B (BioGRID) [PMID 24981860]; BUB1 (IntAct/BioGRID) [PMID 20360068]; C12orf43 (IntAct/BioGRID) [PMID 26186194, 28514442]; C6orf141 (IntAct/BioGRID) [PMID 28514442]; CARTPT (BioGRID) [PMID 33961781]; CENPQ (BioGRID) [PMID 33961781]; CENPT (IntAct) [PMID 23334297]; CSPP1 (IntAct/BioGRID) [PMID 28514442, 33961781]; DNAJC7 (BioGRID) [PMID 35271311]; DSN1 (IntAct/BioGRID) [PMID 26186194, 26496610, 27705803, 28514442, 33961781]; EFNA4 (BioGRID) [PMID 33961781]; EFTUD2 (BioGRID) [PMID 28515276]; EPPK1 (BioGRID) [PMID 35831314]; EPS15 (IntAct/BioGRID) [PMID 26186194, 28514442, 33961781]; EPS15L1 (IntAct/BioGRID) [PMID 26186194, 28514442, 33961781]; FAM170A (IntAct/BioGRID) [PMID 26186194, 28514442, 33961781]; FCHO2 (IntAct/BioGRID) [PMID 26186194, 28514442, 33961781]; FRS3 (HPRD) [PMID 14699129]; GCC2 (BioGRID) [PMID 26186194]; HDGFL2 (BioGRID) [PMID 26186194]; HGS (IntAct/BioGRID) [PMID 32296183].
SPC25 interacts with HMGCS1 (BioGRID) [PMID 35831314]; HNRNPH3 (BioGRID) [PMID 35831314]; HSCB (IntAct) [PMID 24606901]; HSPA4 (BioGRID) [PMID 35271311]; IFT20 (BioGRID) [PMID 33961781]; KIF2B (IntAct/BioGRID) [PMID 28514442, 33961781]; KNL1 (IntAct/BioGRID) [PMID 23334297, 26186194, 26496610, 28514442, 33961781]; KTN1 (IntAct/BioGRID) [PMID 26186194, 28514442]; LMAN1 (BioGRID) [PMID 34079125]; LRPPRC (IntAct/BioGRID) [PMID 26496610]; LTBR (IntAct/BioGRID) [PMID 26186194, 28514442, 33961781]; METTL17 (BioGRID) [PMID 24981860]; MIS12 (IntAct/BioGRID) [PMID 15371340, 20360068, 23334297, 24981860, 26186194, 26496610 and 3 more]; MMS19 (BioGRID) [PMID 22678362]; MYO18A (IntAct/BioGRID) [PMID 26186194, 28514442]; NDC80 (IntAct/DIP/BioGRID/HPRD) [PMID 14699129, 15961401, 20360068, 22939629, 24981860, 25416956 and 6 more]; NSL1 (IntAct/BioGRID) [PMID 26186194, 28514442, 33961781]; NUF2 (IntAct/DIP/BioGRID) [PMID 15961401, 18455984, 22939629, 24981860, 26068854, 26186194 and 5 more]; OFD1 (IntAct/BioGRID) [PMID 26638075]; PLCB3 (BioGRID) [PMID 35831314]; PLEKHA4 (BioGRID) [PMID 31091453]; PMF1 (IntAct/BioGRID) [PMID 26186194, 28514442, 33961781]; PRKN (BioGRID) [PMID 35256949]; PSMD9 (BioGRID) [PMID 33961781]; S100A2 (BioGRID) [PMID 33961781].
SPC25 interacts with S100A4 (BioGRID) [PMID 33961781]; S100A6 (BioGRID) [PMID 33961781]; S100P (BioGRID) [PMID 33961781]; SEC61B (BioGRID/HPRD) [PMID 9585408]; SNAP29 (IntAct/BioGRID) [PMID 26186194, 28514442, 33961781]; SNRPD3 (BioGRID) [PMID 35831314]; SPC24 (IntAct/DIP/BioGRID/HPRD) [PMID 14699129, 14738735, 15961401, 18455984, 22371557, 22939629 and 9 more]; SPECC1L (IntAct/BioGRID) [PMID 26186194, 28514442, 33961781]; TGOLN2 (BioGRID) [PMID 35696571]; TKT (IntAct/BioGRID) [PMID 28514442]; TNKS1BP1 (BioGRID) [PMID 22863883]; TRIM67 (BioGRID) [PMID 36215168]; TTK (IntAct/DIP) [PMID 26068854]; ZWINT (IntAct/BioGRID) [PMID 20360068, 24981860, 26186194, 26496610, 28514442, 33961781].
SPC25 is in a complex with NDC80 (IntAct/CORUM) [PMID 12925767, 14681455, 14699129, 15509863, 15661517, 23418356]; NUF2 (IntAct/CORUM) [PMID 12925767, 14681455, 14699129, 15509863, 15661517, 23418356]; SPC24 (IntAct/CORUM) [PMID 12925767, 14681455, 14699129, 15509863, 15661517, 23418356].